Transcription factor: EN2 (engrailed homeobox 2)
Species: Homo sapiens
Database: ChEA3, GTEx co-expression library
Content: the 300 genes whose expression follows the factor's most closely across GTEx samples

Co-expressed genes (300):
ZIC2, BARHL2, UNCX, ZIC5, ZIC4, CNPY1, KCNK9, CBLN1, ZIC3, NEUROD1, CACNA1A, ALS2, PRR35, BARHL1, TMEM266, TLX3, PPFIA4, GABRA6, TIAM1, AKAIN1, GRM4, MTCL1, TMEM145, CRTAM, KCNC1,
MMP24, TRIM67, CBLN3, ZIC1, SHF, SLC35F4, XKR7, CCDC175, GABRD, CHN2, SRRM3, VSX1, MYT1, MIR124-1HG, CAMKK2, MTCL2, PAX6, SRRM4, TMEM178A, STRC, ETV1, LINC02054, ZBTB18, GRM1, SHISA8,
PKD1, GRIN2C, TMC2, FSTL5, MICAL2, SLC8A2, ZFYVE28, TFAP2E, LINC00304, NPTX1, RBFOX3, SYT2, NEUROD2, FAT2, DAB2IP, CKMT1B, CAMK4, NRXN2, ZP2, MAB21L1, NREP, FGF3, ADAM22, WSCD2, TRIM3,
GACAT2, ENO2, ADAM11, ZNF521, KCTD2, MEGF11, BRICD5, FGF17, SKOR1, GRIK2, CCNP, SLC6A7, MCF2L, MDGA1, CA10, OTX2, KCND2, TMEM132E, LINC02010, PRRT2, ZNF702P, PCDHGC4, SCN2A, PKIB, STXBP5L,
KCNAB3, PCDHA8, VAX2, GPR137C, TLE2, CHD7, PAXIP1, PLK5, CDH22, RNF112, C20orf204, DISP2, UBAP1L, DIRAS2, RELN, GALNT9, CLVS2, NRXN3, ACAP3, CARMIL3, RGS11, FAM131C, PPIP5K1, GLCE, RAB37,
CALN1, IGLON5, AMER3, KLHL3, LCN8, PRKCZ-AS1, CCDC177, RIT2, TNFRSF25, SYT4, ELAVL3, PCLO, POLB, ZNF382, TUBB4A, SPTBN4, OR1F1, TRIM9, MORN1, LINC01772, CACNG2, KCNA1, RASGEF1C, ABCG4, HECTD4,
PHEX-AS1, VWC2, CLK4, ABLIM1, MADD, SH3GL2, SLC22A31, TMEM151B, ANK3, MAPK8IP3, PAK5, ZNF30, STXBP1, CERS5, PLEKHD1, PISD, OIP5-AS1, CDH15, STARD4-AS1, KIAA0087, DGCR5, CADPS2, CROCCP3, HPCAL1, GRIA4,
ARHGEF33, CDH18, SRGAP3, PTPRR, SCRT2, RPAP2, ADAM20P1, GPR83, KIAA0513, COL13A1, KCNK1, MAST1, NPFFR1, VPS53, PCDHA5, CELSR3, SYNGR1, RIMS1, TRIM11, PTH2, ARVCF, ANKS6, CPLX4, CNTN6, IGSF21,
FGF9, POLR3F, KRTAP5-AS1, KCNJ3, RAB26, SLC12A5, UNC80, YPEL4, MAP3K12, TRMT9B, L1CAM, RTN4R, NHLH2, LINC02552, CADM3, EPB41, PSD3, GNG13, GRID2, TRPM3, ADAMTS18, LZTS3, ATP6V1G2, LRRC74BNL, STRCP1,
PVALEF, KLC2, IQSEC3, TRIM46, RHBDL1, STX1B, PRCD, SFI1, PCBP4, KCNT1, CDR2L, SLC1A6, SBK1, SNAP25, KDM4C, PCDHA11, SKI, TSPAN9, UBASH3B, PPM1H, GPR158, SPHKAP, GRAMD1B, PVALB, HTR5A,
LINC02693, SAMD14, SSPOP, TMEM120B, TDRKH-AS1, IGDCC3, TENM1, DHDDS, SYNE1, MKRN2OS, RASGRF1, KCTD8, SS18L1, ZNF549, LINC02110, ATP2B2, CRTC1, ZNF337, PCBP3, RUNX1T1, AJM1, CXXC5, MATCAP1, PDZD7, LGALS16,
NDUFA6-DT, GALNT13, NMNAT2, GRIPAP1, COL27A1, C2CD5, ASIC3, ZNF157, SPTAN1, ACP7, PPP2R5B, MICAL3, SPOCK2, CPLX2, FAM131B, PCDHA2, TRANK1, RAB3IP, LUC7L3, CPNE9, CACNB4, KCTD6, GOLGA7B, LDLRAP1, PCDHA9
